MELATONIN
Homo sapiens, Probes & Drugs

Targets (34):
- KDM4E (lysine demethylase 4E): biochemical pActivity 4.65
- CYP1B1 (cytochrome P450 family 1 subfamily B member 1): biochemical pActivity 4.85
- MPO (myeloperoxidase): inhibitor; biochemical pActivity 5.52
- MEN1 (menin 1): biochemical pActivity 4.9
- MTNR1B (melatonin receptor 1B): agonist; biochemical pActivity 9.5; cellular pActivity 9.48
- CYP1A1 (cytochrome P450 family 1 subfamily A member 1): biochemical pActivity 4.23
- BLM (BLM RecQ like helicase): biochemical pActivity 8.8
- MTNR1C: biochemical pActivity 8.73
- CALM2 (calmodulin 2): antagonist
- CYP1A2 (cytochrome P450 family 1 subfamily A member 2): biochemical pActivity 5.11
- CALR (calreticulin): modulator
- HPGD (15-hydroxyprostaglandin dehydrogenase): biochemical pActivity 4.55
- RAB9A (RAB9A, member RAS oncogene family): biochemical pActivity 4.85
- PMP22 (peripheral myelin protein 22): biochemical pActivity 4.07
- MTNR1A (melatonin receptor 1A): agonist; biochemical pActivity 9.55; cellular pActivity 9.59
- ESR1 (estrogen receptor 1): antagonist
- CYP2D6 (cytochrome P450 family 2 subfamily D member 6 (gene/pseudogene)): biochemical pActivity 5.0
- KMT2A (lysine methyltransferase 2A): biochemical pActivity 4.9
- CALM3 (calmodulin 3): antagonist
- CALM1 (calmodulin 1): antagonist
- HTR7 (5-hydroxytryptamine receptor 7): biochemical pActivity 6.0
- HTR2B (5-hydroxytryptamine receptor 2B): antagonist; biochemical pActivity 5.2
- NOTUM (notum, palmitoleoyl-protein carboxylesterase): biochemical pActivity 4.12
- HTR5A (5-hydroxytryptamine receptor 5A): biochemical pActivity 6.0
- CYP3A4 (cytochrome P450 family 3 subfamily A member 4): biochemical pActivity 4.7
- HSD17B10 (hydroxysteroid 17-beta dehydrogenase 10): biochemical pActivity 4.4
- HTR5BP (5-hydroxytryptamine receptor 5B, pseudogene): biochemical pActivity 6.0
- HRH3 (histamine receptor H3): cellular pActivity 9.3
- NQO2 (N-ribosyldihydronicotinamide:quinone dehydrogenase 2): inhibitor; biochemical pActivity 6.13; cellular pActivity 7.19
- EPX (eosinophil peroxidase): inhibitor
- CHRM1 (cholinergic receptor muscarinic 1): biochemical pActivity 7.2
- HTR1A (5-hydroxytryptamine receptor 1A): biochemical pActivity 5.02
- ALDH1A1 (aldehyde dehydrogenase 1 family member A1): biochemical pActivity 4.4
- RORB (RAR related orphan receptor B): agonist
